Paralysis
Homo sapiens, Comparative Toxicogenomics Database

Identifier: MESH:D010243

Marker or mechanism genes (12):
- ATP7A (ATPase copper transporting alpha): PMID 22815746
- TRPM7 (transient receptor potential cation channel subfamily M member 7): PMID 24291744
- JUS: PMID 14978727
- EAS: PMID 14978727
- PARA: PMID 14978727
- APP (amyloid beta precursor protein): PMID 16122394, 18762355, 21706413, 22952840, 28915354
- MOG (myelin oligodendrocyte glycoprotein): PMID 23547115
- UNC45B (unc-45 myosin chaperone B): PMID 17189627
- SOD1 (superoxide dismutase 1): PMID 29434186
- BCHE (butyrylcholinesterase): PMID 1218179, 122883, 1734774, 21228368, 4319258
- CHRND (cholinergic receptor nicotinic delta subunit): PMID 18694773
- PARP1 (poly(ADP-ribose) polymerase 1): PMID 15696051

Therapeutic target genes (2):
- INS (insulin): PMID 7433326
- SIRT1 (sirtuin 1): PMID 23547115
